anaphase-promoting complex
Arabidopsis thaliana, Gene Ontology annotations

A ubiquitin ligase complex that degrades mitotic cyclins and anaphase inhibitory protein, thereby triggering sister chromatid separation and exit from mitosis. Substrate recognition by APC occurs through degradation signals, the most common of which is termed the Dbox degradation motif, originally discovered in cyclin B.

Identifier: GO:0005680
Synonyms: anaphase promoting complex; cyclosome
Parent terms: is a nuclear ubiquitin ligase complex; is a cullin-RING ubiquitin ligase complex
Aspect: cellular component
Evidence codes: IBA biological aspect of ancestor; IEA electronic annotation; IPI physical interaction; ISS sequence or structural similarity; TAS traceable author statement

Genes annotated directly (5):
- AT2G11890 (adenylate cyclase): part of, IPI with AT1G06590, APC6, APC2, APC8 PMID:30737513; IBA
- AT5G63135 (transcription termination factor): part of, IEA
- BNS (bonsai): part of, IEA; IBA; ISS PMID:17627280
- CDC27a (Tetratricopeptide repeat (TPR)-like superfamily protein): part of, IPI with HBT PMID:17944809; IBA; IEA
- HBT (CDC27 family protein): part of, TAS PMID:12368267; IPI with CDC27a, CDC20.2, CDC20.1 PMID:17944809; IBA; IEA

Genes annotated directly: part of, IEA; IBA (7):
APC10 APC11 APC4 APC8 AT1G06590 AT5G26640 EMB2771

Genes annotated directly: part of, IBA (12):
- APC2
- APC6 (anaphase promoting complex 6)
- APC7 (tetratricopeptide repeat (TPR)-containing protein)
- AT5G27945 (Transducin/WD40 repeat-like superfamily protein)
- CCS52A2 (cell cycle switch protein 52 A2)
- CDC20.1 (Transducin family protein / WD-40 repeat family protein)
- CDC20.2 (Transducin family protein / WD-40 repeat family protein)
- CDC20.3 (cell division cycle 20.2, cofactor of APC complex-like protein)
- CDC20.4 (Transducin family protein / WD-40 repeat family protein)
- CDC20.5 (cell division cycle 20.2, cofactor of APC complex-like protein)
- FZR2 (FIZZY-related 2)
- FZR3 (FIZZY-related 3)
